Disease: methylmalonic acidemia due to transcobalamin receptor defect
Species: Homo sapiens
Database: Rat Genome Database disease ontology annotations
Description: A methylmalonic acidemia characterized by autosomal recessive inheritance of low uptake of transcobalamin-bound cobalamin, but normal conversion to adenosylcobalamin and methylcobalamin and that has material basis in mutation in the CD320 gene.
Identifier: DOID:0060741
Synonyms: MATR; methylmalonic acidemia, TCblR type; methylmalonic aciduria due to transcobalamin receptor defect; methylmalonic aciduria, transient, due to transcobalamin receptor defect
Parent terms: is a methylmalonic acidemia
Evidence codes: IAGP association of genotype and phenotype; ISS sequence or structural similarity

Genes annotated directly (1):
- CD320 (CD320 molecule): IAGP from ClinVar; IAGP from OMIM; IAGP from ClinVar PMID:17576681; 3 more
